RMHL
Caenorhabditis elegans, Alliance of Genome Resources curated wild-type expression

Ring motor neuron/interneuron

Identifier: WBbt:0005011
Parent terms: is a head neuron; is a RMH; part of ventral ganglion (ant)

Genes expressed here (30):
- ceh-58 (Homeobox domain-containing protein): (L4 larva Ce, expression assay) PMID:32814896
- unc-47 (Vesicular GABA transporter): (Nematoda Life Stage, in situ reporter) PMID:27740909
- ceh-41 (Homeobox domain-containing protein): (L4 larva Ce, in situ reporter) PMID:32814896
- lim-4 (LIM/homeobox protein lim-4): (L4 larva Ce, in situ reporter) PMID:32814896
- zag-1 (Zinc finger E-box-binding homeobox protein zag-1): (Nematoda Life Stage, in situ reporter) PMID:30291162
- unc-17 (Vesicular acetylcholine transporter unc-17): (Nematoda Life Stage, in situ reporter) PMID:26705699
- lin-41 (Protein lin-41): (Nematoda Life Stage, expression assay) PMID:35622497
- ceh-44 (Homeobox protein cut-like ceh-44): (L4 larva Ce, expression assay) PMID:32814896
- ceh-74 (Homeobox domain-containing protein): (L4 larva Ce, in situ reporter) PMID:32814896
- lgc-54 (Ligand-Gated ion Channel): (Nematoda Life Stage, in situ reporter) PMID:34388373
- ceh-39 (Homeobox protein ceh-39): (L4 larva Ce, in situ reporter) PMID:32814896
- ceh-30 (Homeobox protein ceh-30): (L4 larva Ce, in situ reporter) PMID:32814896
- ceh-88 (Homeobox domain-containing protein): (L4 larva Ce, in situ reporter) PMID:32814896
- ceh-48 (One cut domain family member): (L4 larva Ce, in situ reporter) PMID:32814896
- ceh-21 (Homeobox protein ceh-21): (L4 larva Ce, in situ reporter) PMID:32814896
- ceh-89 (Homeodomain-only protein): (L4 larva Ce, expression assay) PMID:32814896
- ser-1 (G-protein coupled receptors family 1 profile domain-containing protein): (Nematoda Life Stage, in situ reporter) PMID:16890216
- mpz-1 (PDZ domain-containing protein): (Nematoda Life Stage, in situ reporter) PMID:16890216
- cho-1 (High-affinity choline transporter 1): (Nematoda Life Stage, in situ reporter) PMID:26705699
- C35E7.11 (Glutamic acid-rich protein-like): (Nematoda Life Stage, in situ reporter) PMID:15693946
- unc-42 (Homeobox protein unc-42): (L4 larva Ce, expression assay) PMID:32814896; (Nematoda Life Stage, expression assay) PMID:34165428
- lgc-56 (Ligand-Gated ion Channel;Ligand-gated ion channel 50): (Nematoda Life Stage, in situ reporter) PMID:33378642
- flp-32 (FMRF-Like Peptide): (Nematoda Life Stage, in situ reporter) PMID:33378642
- ceh-82 (Homeobox domain-containing protein): (L4 larva Ce, in situ reporter) PMID:32814896
- ceh-32 (Homeobox protein ceh-32): (L4 larva Ce, expression assay) PMID:32814896
- sem-2 (Transcription factor sem-2): (larva Ce, RNA in situ) PMID:26153233; (adult Ce, RNA in situ) PMID:26153233
- zfh-2 (Zinc Finger and Homeobox;Zinc finger homeobox protein 4;Zinc finger protein): (L4 larva Ce, expression assay) PMID:32814896
- ceh-100 (Homeobox domain-containing protein): (L4 larva Ce, expression assay) PMID:32814896
- ceh-38 (Homeobox protein ceh-38;One cut domain family member): (L4 larva Ce, in situ reporter) PMID:32814896
- dop-6 (G-protein coupled receptors family 1 profile domain-containing protein): (Nematoda Life Stage, in situ reporter) PMID:33378642
